Disease: Amyloidosis, familial visceral
Species: Homo sapiens
Database: DisGeNET, all sources
UMLS: C0268389
Class: Disease or Syndrome

Score 0.3 or more (5):
- APOA1 (apolipoprotein A1)
- B2M (beta-2-microglobulin)
- FGA (fibrinogen alpha chain)
- LYZ (lysozyme)
- GSN (gelsolin)

Score 0.1 to 0.3 (1):
APOA1-AS

Score below 0.1, mostly text-mined (2):
CD38, PTPRC
